Gene list: paranoid schizophrenia
Species: Homo sapiens
Database: Harmonizome dataset DISEASES Text-mining Gene-Disease Association Evidence Scores
Description: A schizophrenia that involves delusions or auditory hallucinations of persecution or being plotted against without thought disorder, disorganized behavior, or affective flattening. (Human Disease Ontology, DOID_1229)
Set type: disease
Association: gene-disease associations from automated text-mining of biomedical literature
Measurement: association by text-mining

Genes (15):
DPYSL2 DPYS HTR6 GRM3 CCKAR SNRNP70 XBP1 HTR1A MAPK14 NOTCH4 SIRT1 GHRL CCK CSF3 PRG4
